Organism: Homo sapiens
Source: Enrichr library Rare Diseases AutoRIF Gene Lists
Set type: genes associated with a disease
Resource: https://amp.pharm.mssm.edu/geneshot/

Genes (11):
CASK, CLN8, MAK, MAL, NUCLEOLIN, PAX6, POLG, POMC, SGCE, SLC2A1, SLC9A1

Gene set: Nystagmus myoclonic
